Organism: Rattus norvegicus
Source: miEAA, GO Annotations indirect mature

microRNAs (1):
- rno-miR-141-3p

microRNA set: glycolipid binding (GO:0051861)
